Compound: Pantoprazole Sodium
Species: Homo sapiens
Database: DSigDB
Evidence: PubChem bioassay activity

Targets (2):
- NFE2L2 (NFE2 like bZIP transcription factor 2): Potency 27.4727 uM; Ratio Potency (uM) 28.5475 uM
- AHR (aryl hydrocarbon receptor): Potency 3.3491 uM; AhR Potency (uM) 7.79114 uM; AhR Potency (uM) 19.4492 uM
